Organism: Homo sapiens
Source: Enrichr library Virus-Host PPI P-HIPSTer 2020
Set type: human proteins that interact, or are predicted to interact, with a virus or viral protein
Resource: http://phipster.org/

Genes (17):
- ATM (ATM serine/threonine kinase)
- BAG3 (BAG cochaperone 3)
- BRCA1 (BRCA1 DNA repair associated)
- ESR1 (estrogen receptor 1)
- GRB2 (growth factor receptor bound protein 2)
- ITGA4 (integrin subunit alpha 4)
- SFN (stratifin)
- SRC (SRC proto-oncogene, non-receptor tyrosine kinase)
- STAT1 (signal transducer and activator of transcription 1)
- STAT3 (signal transducer and activator of transcription 3)
- TERF1 (telomeric repeat binding factor 1)
- YWHAB (tyrosine 3-monooxygenase/tryptophan 5-monooxygenase activation protein beta)
- YWHAE (tyrosine 3-monooxygenase/tryptophan 5-monooxygenase activation protein epsilon)
- YWHAG (tyrosine 3-monooxygenase/tryptophan 5-monooxygenase activation protein gamma)
- YWHAH (tyrosine 3-monooxygenase/tryptophan 5-monooxygenase activation protein eta)
- YWHAQ (tyrosine 3-monooxygenase/tryptophan 5-monooxygenase activation protein theta)
- YWHAZ (tyrosine 3-monooxygenase/tryptophan 5-monooxygenase activation protein zeta)

Set: Human betaherpesvirus 5 major capsid protein (gene: UL86)
